Cell type: NK/T lymphocyte, heart
Species: Homo sapiens
Database: Human Reference Atlas ASCT+B tables
Located in: cardiac muscle tissue of interatrial septum; left ventricle myocardium; cardiac muscle tissue of interventricular septum; right ventricle myocardium
Organ: heart

Gene markers (3):
GNLY, NKG7, GZMA
